# nuclear chromosome, telomeric region (GO:0000784)

Organism: Danio rerio
Source: FishEnrichr library GO Cellular Component 2018
Set type: genes annotated to a Gene Ontology cellular component

Genes (20):
dclre1b, pot1, dclre1a, dclre1c, nbn, dna2, stn1, rpa1, rad50, xrcc5, terb2, mre11a, telo2, phf12a, orc1, brca2, terb1, xrcc6, wrnip1, phf12b
